Organism: Rattus norvegicus
Source: Gene Ontology annotations
Aspect: molecular function
Evidence codes: IDA direct assay; IMP mutant phenotype; ISO sequence orthology

Genes annotated directly (48):
- Mir103a2 (microRNA 103a-2): enables, IDA (has input Fadd) PMID:26038570; ISO
- Mir106b (microRNA 106b): enables, IDA (has input Cdkn1a) PMID:22613985; ISO
- Mir339 (microRNA 339): enables, IDA (has input Frs2) PMID:28947594; ISO
- Mir495 (microRNA 495): enables, IDA (has input Cited2) PMID:26240138
- Mir193 (microRNA 193): enables, IDA (has input Igf2) PMID:28735866
- Mir31 (microRNA 31): enables, IDA (has input Isl1) PMID:23270756; ISO
- Mir145 (microRNA 145): enables, IDA (has input Klf5) PMID:19542014; IDA (has input Bnip3) PMID:23028672; IDA (has input Gata6) PMID:23624080; IDA (has input Camk2d) PMID:23702479; 1 more
- Mir29b-3 (microRNA mir-29b-3): enables, IDA (has input Col1a1) PMID:21769867; IDA (has input Cdk2) PMID:23904268; IDA (has input Igf1) PMID:28315330; ISO
- Mir27b (microRNA 27b): enables, IDA (has input Pparg; occurs in lung) PMID:25795136; IDA (has input Pparg) PMID:28484848; ISO
- Mir377 (microRNA 377): enables, IDA (has input UniProtKB:G8JLS5) PMID:25251394
- Mir107 (microRNA 107): enables, IDA (has input Fadd) PMID:26038570; ISO
- Mir19a (microRNA 19a): enables, IDA (has input UniProtKB:G3V6Z4) PMID:24117217; IDA (has input Trim63) PMID:24117217; ISO
- Mir208a (microRNA 208a): enables, IDA (has input Cdkn1a) PMID:21720271; ISO
- Mir150 (microRNA 150): enables, IDA (has input Myb) PMID:24438945; ISO
- Mir128-2 (microRNA 128-2): enables, IDA (has input Bag2) PMID:19228967; ISO
- Mir29a (microRNA 29a): enables, IDA (has input Pdgfrb) PMID:23825366; IDA (has input Tnfrsf1a) PMID:27239114; ISO
- Mir410 (microRNA 410): enables, IDA (has input Cited2) PMID:26240138; ISO
- Mir200a (microRNA 200a): enables, IDA (has input UniProtKB:A0A182DWI7) PMID:29358553; ISO
- Mir138-1 (microRNA 138-1): enables, IDA (has input UniProtKB:D4A648) PMID:23485012; ISO
- Mir1 (microRNA 1): enables, IDA (has input Gja1; has input Kcnj2) PMID:17401374; IDA (has input Bcl2) PMID:19506341; IMP (has input Gadd45b) PMID:26692938; ISO
- Mir27a (microRNA 27a): enables, IDA (has input Pparg; occurs in mesenchymal stem cell of the bone marrow) PMID:27910957; IDA (has input Pparg) PMID:28484848; ISO
- Mir19b2 (microRNA 19b-2): enables, IDA (has input UniProtKB:G3V6Z4) PMID:24117217; IDA (has input Trim63) PMID:24117217; ISO
- Mir221 (microRNA 221): enables, IDA (has input Cdkn1b; has input UniProtKB:Q69DC1) PMID:19150885; IDA (has input Cers2) PMID:22393241; ISO
- Mir149 (microRNA 149): enables, IDA (has input Il6; has input Il1b; has input UniProtKB:A0A0G2K003) PMID:28627609
- Mir106a (microRNA 106a): enables, IDA (has input Apaf1) PMID:26265044; ISO
- Mir222 (microRNA 222): enables, IDA (has input Cdkn1b; has input UniProtKB:Q69DC1) PMID:19150885; IDA (has input Cers2) PMID:22393241; ISO
- Mir1a-1 (microRNA 1a-1): enables, IDA (has input Slc8a1; occurs in cardiac muscle cell) PMID:22362515; ISO
- Mir21 (microRNA 21): enables, IDA (has input Pdcd4) PMID:19336275; IDA (has input Ntf3) PMID:22019057; IMP (has input Pdcd4) PMID:24676391; IDA (has input Sorbs2) PMID:24743145; 2 more
- Mir132 (microRNA 132): enables, IDA (has input UniProtKB:D3ZYK8) PMID:26319558; ISO
- Mir138-2 (microRNA 138-2): enables, IDA (has input UniProtKB:D4A648) PMID:23485012; ISO
- Mir128-1 (microRNA 128-1): enables, IDA (has input Bag2) PMID:19228967; ISO
- Mir17 (microRNA 17): enables, IDA (has input Apaf1) PMID:26265044; ISO
- Mir322 (microRNA 322): enables, IDA (has input Ccnd1) PMID:23447642; IDA (has input Calu) PMID:23447642; ISO
- Mir322-2 (microRNA mir-322-2): enables, IDA (has input Ccnd1) PMID:23447642; IDA (has input Calu) PMID:23447642; ISO
- Mir30d (microRNA 30d): enables, IMP (has input Kcnj3; occurs in regular atrial cardiac myocyte) PMID:27180889; ISO
- Mir181c (microRNA 181c): enables, IDA (has input mt-Co1) PMID:22518031; ISO
- Mir29b1 (microRNA 29b-1): enables, IDA (has input Col1a1) PMID:21769867; IDA (has input Cdk2) PMID:23904268; IDA (has input Igf1) PMID:28315330; ISO
- Mir126b (microRNA 126b): enables, IDA (has input Irs1) PMID:24749062; IDA (has input Pik3r2) PMID:25652288
- Mir199a2 (microRNA 199a-2): enables, IDA (has input Smad3) PMID:27038547; ISO
- Mir140 (microRNA 140): enables, IDA (has input Lamc1) PMID:24530397; ISO
- Mir103a1 (microRNA 103a-1): enables, IDA (has input Fadd) PMID:26038570; ISO
- Mir350-2 (microRNA mir-350-2): enables, IDA (has input Spry2; occurs in hepatic stellate cell) PMID:32949431
- Mir350 (microRNA 350): enables, IDA (has input Spry2; occurs in hepatic stellate cell) PMID:32949431
- Mir133a1 (microRNA 133a-1): enables, IDA (has input Col1a1) PMID:21769867; IDA (has input UniProtKB:F1LQR8) PMID:23166348; IDA (has input Casp9) PMID:24190542; ISO
- Mir210 (microRNA 210): enables, IDA (has input UniProtKB:G3V8Q9) PMID:28948298; ISO
- Mir29b2 (microRNA 29b-2): enables, IDA (has input Col1a1) PMID:21769867; IDA (has input Cdk2) PMID:23904268; IDA (has input Igf1) PMID:28315330; ISO
- Mir101a (microRNA 101a): enables, IMP (has input App) PMID:20395292; IDA (causally upstream of negative regulation of amyloid precursor protein catabolic process; has input UniProtKB:F1LVV3; occurs in hippocampal neuron) PMID:24592211; ISO
- Mir19b1 (microRNA 19b-1): enables, IDA (has input UniProtKB:G3V6Z4) PMID:24117217; IDA (has input Trim63) PMID:24117217; ISO

Genes annotated directly: enables, ISO (167):
Mir100 Mir101-2 Mir105 Mir10a Mir10b Mir1224 Mir125a Mir125b1 Mir125b2 Mir126a Mir127 Mir129-1 Mir129-2 Mir130a Mir130b Mir133b Mir134 Mir135a2 Mir135b Mir136 Mir137 Mir139 Mir141 Mir142 Mir143
Mir144 Mir146a Mir146b Mir148a Mir148b Mir151 Mir152 Mir153 Mir154 Mir155 Mir15b Mir16-2 Mir181a-1 Mir181a2 Mir181b1 Mir181b2 Mir181d Mir182 Mir183 Mir185 Mir186 Mir187 Mir188 Mir18a Mir190b
Mir191 Mir192 Mir193a Mir193b Mir194-1 Mir194-2 Mir195 Mir196a1 Mir196a2 Mir200b Mir200c Mir202 Mir204 Mir205 Mir206 Mir208b Mir20a Mir20b Mir211 Mir212 Mir214 Mir217 Mir218-1 Mir218-2 Mir219-2
Mir219a1 Mir22 Mir223 Mir224 Mir23a Mir24-1 Mir24-2 Mir25 Mir26a1 Mir26b Mir28 Mir293 Mir295-1 Mir295-2 Mir296 Mir298 Mir299a Mir301a Mir301b Mir30a Mir30b Mir30c1 Mir30c2 Mir30e Mir32
Mir320a Mir323 Mir326 Mir328 Mir33 Mir337 Mir340 Mir340-2 Mir342 Mir345 Mir346 Mir34a Mir34b Mir34c Mir3582 Mir361 Mir363 Mir365b Mir374b Mir383 Mir409 Mir411 Mir423 Mir425 Mir429
Mir448 Mir449a Mir451a Mir455 Mir487b Mir488 Mir490 Mir494 Mir497 Mir499a Mir503 Mir503-2 Mir544 Mir582 Mir665 Mir675 Mir708 Mir873 Mir874 Mir876 Mir877 Mir9-1 Mir9-2 Mir9-3 Mir92a1
Mir92a2 Mir92b Mir93 Mir96 Mir98 Mir99a Mir99b Mirlet7a-2 Mirlet7a1 Mirlet7b Mirlet7c-1 Mirlet7c-2 Mirlet7f-1 Mirlet7f-1os Mirlet7f2 Mirlet7g Mirlet7i

GO term: mRNA base-pairing post-transcriptional repressor activity
A post-transcriptional repressor activity that acts by base-pairing with an mRNA to prevent gene expression. The binding can result in targeting the mRNA for degradation or interfering with mRNA translation resulting in post-transcriptional gene silencing.
Identifier: GO:1903231
Synonyms: mRNA base-pairing posttranscriptional repressor activity; mRNA binding involved in post-transcriptional gene silencing; mRNA binding involved in quelling
Parent terms: is a sequence-specific mRNA binding
